Organism: Homo sapiens
Source: DoRothEA, low-confidence levels D and E
Confidence scale: A (highest, curated) to E (lowest, predicted from motifs or co-expression)

Confidence D, positive mode of regulation (212):
ABCC2, AC000111.3, AC002480.4, AC005559.3, AC006076.1, AC009892.9, AC010091.1, AC011233.2, AC016735.3, AC091878.1, AC093159.1, ACOT9, AF277315.19, ALCAM, AMPD3, ANKUB1, ANXA2, AP000477.3, AP004372.1, ARAP1, ARHGEF3, ASB3, BET1P1, BRWD3, CABCOCO1,
CACNA1E, CACNA2D4, CACNB2, CAPN2, CATSPERB, CCDC68, CCDC97, CD99P1, CDKN2A, CEACAM19, CHI3L2, COL12A1, CORO2A, CPVL, CTD, CYTIP, DCHS2, DDR2, DDX39B, DIPK2A, DLG2, DLGAP4, DPYSL2, EBF1, EFCAB7,
EGFEM1P, EIF3F, EPCIP, ESR1, ETS1, FAABTP, FAIM, FLI1, FLJ21408, GAB1, GARS1-DT, GBA1, GBP3, GIPR, GMFB, GOLGA5P1, GOLGA7B-DT, GOLM2, GSTM5P1, H2AZ2, HDAC8, HDIP1, HOXB13, HPRT1P1, HPSE2,
IFIT2, IFT81, IGFBP4, IGFL4, IL20RB, INTS5, ITPKB, KCNA2, KCNJ5, KCTD10, KDM4C, KLHDC9, KLHL13, LIFR, LINC00632, LINC01091, LINC01606, LINC01985, LINC02068, LINC02086, LINC02145, LINC02747, LINC02899, LINC02985, MACF1,
MAL2, MAP3K8, MAPK10, MAPKAPK5P1, MCTP1, MDGA1, MECOM, MEGF11, MEIS2, METAZOA_SRP.115, METAZOA_SRP.187, MGLL, MID1, MIR29B2CHG, MIR31HG, MORN3, MRPL13, MRPL44, MRPS10, MYO5A, NCOA2, NDUFA9P1, NDUFB3, NKAPD1, NOL11,
NPM1P47, NR2F1, NREP, NRXN2, NSD2, OR2BH1P, ORC6, OSMR, PAXBP1, PDE4A, PDE4B, PDXK, PIEZO2, PIH1D2, PLCL1, PLS3, PNPLA1, PRPF31, PRSS23, PSME2P2, PTHLH, RAPGEF2, RERG, RERGL, RHO,
RN7SKP227, RN7SKP50, RN7SL397P, RN7SL466P, RN7SL706P, RN7SL846P, RNA5, RNF138, RNU4, RNU6-1, RP1, RP6, RPGR, RPL10P9, RPL6, RPLP1P10, RPS28P7, RPS7, SEC63P1, SEMA3A, SERPINB5, SLC1A1, SLC35F2, SLC38A1, SLC4A5,
SLC8A3, SLPI, SMG8, SMURF2, SNRPB, SNRPGP19, SNX16, SPATA13, SPRED2, SREBF2-AS1, STARD4, STX6, SUCNR1, SVIL, TARS1, TIMM9, TLE3, TLR12P, TMTC1, TNIP1, TPD52, TRDJ2, TRIO, TRPC3, TSC22D3,
TUBA1C, UBE3B, VPS51, VTI1A, WIPF1, WWC3, Y_RNA.205, ZBTB20, ZMYM3, ZNF462, ZNF827, ZP3

Transcription factor: ZZZ3 (zinc finger ZZ-type containing 3)
